Encephalitis
Homo sapiens, DisGeNET, all sources

UMLS: C0014038
Class: Disease or Syndrome

Score 0.3 or more (1):
FCER2

Score 0.1 to 0.3 (51):
TNF, CXCL10, IL1B, IL1RN, MBP, RELA, NFKBIA, ABCB1, SYF2, NGB, IL10, TLR4, ABCD1, BTK, IRF3, STAT1, XIAP, FAS, ATRX, C4A, CCR1, CSF2, HLA-B, IL6, IL12A,
LBR, SH2D1A, MEFV, CIITA, MOG, PRF1, RFX5, RFXAP, CCL2, STAT4, TLR3, KLRC4, IKBKG, RFXANK, BCL10, LGI1, HYOU1, STAG2, CNTNAP2, ERAP1, TMEM70, L2HGDH, IL23R, UBAC2, SLC6A19,
IL12A-AS1

Score below 0.1, mostly text-mined (272):
AQP4, LAMC2, IL4, CXCL8, APP, GFAP, IFNG, GRIN1, CCR2, TSPO, CHI3L1, CCR5, KNG1, NOS2, PTGS2, REN, APOE, CRP, GRM5, CXCL1, IFNA1, IFNA13, IFNB1, IL2, ITIH4,
POMC, SMUG1, NLRP3, ADM, BDNF, CASP3, CPT2, CSF1R, CX3CR1, EGR1, ENO2, GABBR1, GABPA, GAD1, GRN, HMGB1, HSPA4, ICAM1, IL7, CD46, MECP2, CXCL9, MMP9, MT-CO2, NEFL,
NFE2L2, PLG, PPARG, PSMD10, PTX3, SARS1, CCL3, CCL8, CXCL11, SPP1, STAT3, VCAM1, TRPV1, DNALI1, CD163, GSTO1, GOSR1, BCAP31, CXCL13, KLHL2, NLRP1, CABIN1, TMED5, SARS2, DPYSL5,
UNC93B1, IL17F, IL27, IGLON5, MTCO2P12, ERVK-32, LINC02605, H3P24, A2M, ADORA2A, AGA, AGER, AGRP, ALB, ALOX5, AMPH, ANXA1, ANXA13, AOC2, APOD, ARG1, ARRB2, ARSA, STS, ATP6V0A1,
AVP, B2M, BCL2, CXCR5, BSG, CASP1, CASP8, CAT, CCK, MS4A1, CD38, CD40LG, CD47, CDSN, CNR2, CTLA4, CTNND2, CTSB, CYBB, ATN1, EDN1, ELF4, F2R, FGF2, GAD2,
GDNF, GLP1R, GMFB, CXCR3, GPT, GRIA2, GRM1, GRM2, GSN, GSR, GSTM1, HLA-DRB1, HLA-DRB4, HMOX1, IFNAR1, IGHG3, IL1A, IL6ST, IL13, IL15, IL16, IL17A, IL18, IDO1, IRF7,
ITGAM, LCN2, LEP, LGALS3, LIG4, MAP2, MAPT, MMP3, MPO, MRC1, MST1, NOTCH2, NRTN, NTF3, NR4A2, OAS2, OPRM1, ORM2, P2RX7, PDCD1, PDGFB, ENPP1, PLA2G1B, PLA2G2A, PLA2G4A,
PLAT, POLG, EIF2AK2, PRNP, PSPN, PRODH, RANBP2, RBBP6, GRK1, RTN1, S100A12, CCL7, CX3CL1, SDC1, SNCB, SNCA, SST, SYT1, THM, THPO, TIMP1, TJP1, TLR2, TNFRSF1A, TP53,
TPP2, TYRO3, VEGFA, BEST1, VTN, XRCC5, YWHAZ, ZNF175, PLA2G6, PRKRA, AOC3, TNFSF13, ADAM9, ARTN, ADIPOQ, NTN1, HDAC6, TCIRG1, TNFSF13B, OGA, YME1L1, NES, MALT1, RAB32, TLK2,
ATP6V0A2, SAMHD1, UPF2, IL37, PYCARD, TBK1, EEF2K, ERVW-1, ATP6V0A4, DBR1, ISYNA1, IL23A, KRT20, SMOX, DLL4, ZNF415, PELI1, KCTD16, HAMP, ACE2, ERVK-6, SMOC1, TINAGL1, GORASP1, WNK1,
DHX58, ZBP1, HAVCR2, UBE3B, IL33, LRRK2, RBM45, PLB1, PAOX, ALKBH3, MALAT1, MIR142, MIR146A, MIR155, MIR16-1, MIR206, MIR21, MIR455, C20orf181, ERVK-20, PCAT1, ERVK-18
